# guanine catabolic process

Organism: Dictyostelium discoideum
Source: Gene Ontology annotations
Aspect: biological process
Evidence codes: IBA biological aspect of ancestor; IEA electronic annotation

The chemical reactions and pathways resulting in the breakdown of guanine, 2-amino-6-hydroxypurine, a purine that is one of the five main bases found in nucleic acids and a component of a number of phosphorylated guanosine derivatives whose metabolic or regulatory functions are important.

Genes annotated directly (1):
- guaD (guanine deaminase): involved in, IEA; IBA

Identifier: GO:0006147
Synonyms: guanine breakdown; guanine catabolism; guanine degradation
Parent terms: is a purine nucleobase catabolic process; is a guanine metabolic process
